Organism: Caenorhabditis elegans
Source: WormBase phenotype annotations

Genes whose perturbation gives this phenotype (2):
- clk-1 (NADPH-dependent 3-demethoxyubiquinone 3-hydroxylase, mitochondrial): (allele) WB:WBVar00144863
- calu-1 (EF-hand domain-containing protein;Reticulocalbin-3): (allele) WBPaper00035135

Further genes annotated to more specific terms (9):
- goa-1 (Guanine nucleotide-binding protein G(o) subunit alpha)
- H30A04.2 (ncRNA)
- egl-36 (Potassium voltage-gated channel protein egl-36)
- eat-20 (Abnormal pharyngeal pumping eat-20)
- flp-1 (SQPNFLRF-amide)
- npr-4 (G-protein coupled receptors family 1 profile domain-containing protein)
- cat-4 (GTP cyclohydrolase 1)
- npr-6 (G-protein coupled receptors family 1 profile domain-containing protein)
- npr-11 (Putative neuropeptide Y receptor 11)

Phenotype: egg laying irregular
The rate of the intrinsic behavioral program that serves to move fertilized eggs down the uterus, through the vulva, and out of the worm onto the substrate does not conform to the pattern observed in control animals (Wormatlas).
Identifier: WBPhenotype:0000272
Parent terms: is a egg laying variant
Child terms with annotated genes: egg laying phases variant (8); egg laying event infrequent (2)
